Akodon dayi: curated Gene Ontology annotations
Source: UniProt-GOA
Evidence codes: ISS sequence or structural similarity

mitochondrial inner membrane (cellular component, GO:0005743)
- MT-CYB (Cytochrome b): located in, ISS
